ketone biosynthetic process
Sus scrofa, Gene Ontology annotations

The chemical reactions and pathways resulting in the formation of ketones, a class of organic compounds that contain the carbonyl group, CO, and in which the carbonyl group is bonded only to carbon atoms. The general formula for a ketone is RCOR, where R and R are alkyl or aryl groups.

Identifier: GO:0042181
Synonyms: ketone anabolism; ketone biosynthesis; ketone formation; ketone synthesis
Parent terms: is a ketone metabolic process; is a small molecule biosynthetic process
Child terms with annotated genes: menaquinone biosynthetic process (1); methylglyoxal biosynthetic process (1); aldosterone biosynthetic process (2); cortisol biosynthetic process (2); vitamin K biosynthetic process (1); testosterone biosynthetic process (1); quinone biosynthetic process (12)
Aspect: biological process
Evidence codes: IEA electronic annotation

Genes annotated directly (1):
- BDH1 (3-hydroxybutyrate dehydrogenase 1): involved in, IEA

Further genes annotated to more specific terms (17):
CACNA1H, COQ2, COQ3, COQ4, COQ5, COQ6, COQ7, COQ8A, COQ8B, COQ9, CYP11B1, CYP17A1, PDSS1, RTN4IP1, SRD5A2, TPI1, UBIAD1
